Organism: Homo sapiens
Source: ChEA3 tissue library, all tissues
Content: genes co-expressed with the factor in samples of this tissue

Co-expressed genes (300):
ZNF793, ZBTB8B, TSLIG3C, CA5A, RP11-307A17.2, TRIM73, TCF23, MORN3, NICN1, ZBTB8A, ZNF850, ZNF891, AP4S1, RP11-153M7.3, CCDC122, RP5-1000K24.2, C2orf92, CMB9-22P13.1, ZBTB25, HINFP, RP11-566K19.12, METTL2B, ZNF713, PKD1L2, FAM221A,
SLC35E3, HCAR1, OR7D2, GABPB2, MPV17L, ZNF26, ZNF774, AP006285.1, AP006285.2, FAM227A, USHBP1, AC156455.2, WTIP, C5AR2, MCF2L2, RPS6KA5, AC073065.3, MTFMT, RPS3AP54, YWHAQP5, ZKSCAN3, ZNF382, ZNF431, OLA1P3, SLC25A16,
FOXL2NB, RP11-2I17.1, SAG, GNRHR2, C4orf36, C15orf40, HERC2P5, ZNF726, C2orf81, ADAMTSL3, CNR2, SLC9A4, ZNF99, PDE6A, TMEM266, RP11-15G8.1, NPFFR1, SLC36A2, ZNF70, ZNF674, HERC2P8, PPP5D1P, TMEM212, ZNF8, RP3-499B10.3,
AC016712.1, ZNF665, ASB3, RP11-648O15.1, RP11-286N22.8, WDPCP, ZC3H8, TOGARAM2, HTN1, PGBD4, GEMIN6, CRX, CTD-2521M24.4, IZUMO2, HNRNPA1P54, ZNF791, FTO, OPA3, BCAS4, CACNA1D, GTF2IRD2, DISP2, CATSPERG, TMEM213, NCMAP,
METTL21A, AGO3, RP11-153I24.5, ZNF347, KCNMB1, PDE4C, ZNF383, PCDHA9, KIR3DX1, LRRC36, ZNF506, ACBD7, CEACAM22P, LRMDA, CFAP97D1, TERB1, PRR19, PCDHB1, KCNG4, ODF2L, CHST12, USP8, CRYBB2P1, PTGES3L, ATP1A4,
HELB, ZNF556, ZNF527, CYSLTR1, ATP6V0A2, LRRC57, FAM9C, FRK, OPRD1, SHISA9, SLC35D4, PEX26, XPNPEP3, PAAF1, PTGR2, AC110926.4, MOGAT3, CCNB3P1, ZNF283, FAM228B, MPLKIP, CFAP92, AC009967.3, TRAPPC2, OLA1P2,
ZNF716, RP11-586D19.1, PRR23C, TCAF2, GRAMD4P3, CATSPER2, AC000367.1, TMEM116, RP11-339B9.1, ABCA9, TCEANC2, TMEM192, TRMT10B, CDKL5, RP11-52B19.10, XRCC2, FAM153CP, RPAP2, C9orf85, TLCD2, NUGGC, TRIM72, RP11-111M22.2, ZNF675, SEC14L6,
RAD51D, P2RX5-TAX1BP3, TFAP4, ACOT11, RPAIN, AC074019.2, SPATA6L, POLN, RPLP0P2, XKR9, NMNAT1, SLC19A4P, ZNF519, VWA5B1, C1orf167, RILPL1, SLC27A5, STPG1, GLB1L3, KCNE4, AL354828.2, LCTL, PCDHA4, CCDC150, CTD-2547L16.3,
C8orf34, RP11-169L17.3, CFAP69, TAF8, MYCBPAP, VENTXP4, RP11-229P13.2, MAP3K15, ORC4, FSIP2, ZNF445, CCDC27, EFCAB11, CTC-281F24.3, RSKR, TSPAN10, RP11-266L9.1, KB-1980E6.2, SCAND2P, ZNF37A, CRPPA, TMEM182, ASPA, AMD1P4, RPS6P20,
PDZD7, DAND5, LRCH3, HAP1, LHFPL5, FAAP24, RPP14, CCDC125, ZNF788P, CCDC30, AC010287.1, SPINK9, ABHD1, ZNF814, ZNF492, ADGRD2, ZNF667, NEDD4, DMAC2L, SLC26A8, KIAA1328, MTND4P30, RP11-1016B18.1, KIN, ZNF785,
GTF2IP7, TBXA2R, RP11-44D5.1, LINC02210, FBXO48, MANSC1, SH2D3A, CSPG4P12, PACRGL, SLC16A10, PCDHGA8, KIAA2012, FAM241A, TMEM105, ARHGAP28, DMC1, KLHL33, SPRYD4, ZNF320, CCDC169, MRPS17P1, MDM4, CABP4, PGM5P2, ZYG11A,
C12orf60, BTBD7P1, RP11-74M13.4, CCDC24, MIPOL1, CYP3A43, RP11-646I6.3, RP11-583F2.1, CARD14, ZNF397, RNFT2, AS3MT, SMIM31, SLC7A14, CYB5R5, OPHN1, PLA2G4C, IDO2, GLIPR1L2, ZDHHC15, ZNF442, ZNF419, ARL17B, CTD-2554C21.2, MKRN9P

Transcription factor: ZNF829 (zinc finger protein 829)
